GO0070328 triglyceride homeostasis
Mus musculus, miEAA, miRWalk GO mature

microRNAs (2):
- mmu-miR-124-3p
- mmu-miR-467b-5p
